Organism: Homo sapiens
Source: Rat Genome Database disease ontology annotations
Evidence codes: IAGP association of genotype and phenotype

Genes annotated directly (1):
- PIK3CA (phosphatidylinositol-4,5-bisphosphate 3-kinase catalytic subunit alpha): severity, IAGP PMID:22522847

Disease: cutaneous Paget's disease
A skin carcinoma that is characterized by infiltration of the skin by neoplastic large cells with abundant pale cytoplasm and large nuclei with prominent nucleoli.
Identifier: DOID:3450
Synonyms: cutaneous Paget disease; Extra Mammary Paget's Disease; extramammary Paget's disease; extra mammary Paget disease; extramammary Paget disease; extra-mammary Pagets disease
Parent terms: is a adenocarcinoma; is a skin carcinoma; is a Ductal, Lobular, and Medullary Neoplasms
